Organism: Homo sapiens
Source: Harmonizome dataset GO Biological Process Annotations 2025
Set type: biological process
Association: gene-biological process associations from curated gene annotations
Measurement: association by literature curation

Genes (9):
ACLY, FAHD1, FAHD2A, FAHD2B, MDH1, MDH1B, NIT2, PCK1, PCK2

Set: oxaloacetate metabolic process
The chemical reactions and pathways involving oxaloacetate, the anion of oxobutanedioic acid, an important intermediate in metabolism, especially as a component of the TCA cycle. (Gene Ontology, GO_0006107)
Link: http://amigo.geneontology.org/amigo/term/GO:0006107
